Organism: Nakaseomyces glabratus CBS 138
Source: Gene Ontology annotations
Aspect: biological process
Evidence codes: IEA electronic annotation

Genes annotated directly (1):
- CAGL0M07722g: acts upstream of or within, IEA

Further genes annotated to more specific terms (197):
ATG11, BNR1, CAGL0A03872g, CAGL0A03927g, CAGL0A04675g, CAGL0B02035g, CAGL0B02673g, CAGL0B03619g, CAGL0C01903g, CAGL0C02453g, CAGL0C02783g, CAGL0C03135g, CAGL0C04433g, CAGL0D00924g, CAGL0D02244g, CAGL0D02684g, CAGL0D04620g, CAGL0D05258g, CAGL0D05808g, CAGL0E00473g, CAGL0E02607g, CAGL0E05720g, CAGL0E06138g, CAGL0E06182g, CAGL0F00275g,
CAGL0F00517g, CAGL0F00671g, CAGL0F01397g, CAGL0F02079g, CAGL0F02959g, CAGL0F05797g, CAGL0F06589g, CAGL0F07491g, CAGL0F07689g, CAGL0G02827g, CAGL0G03663g, CAGL0G03773g, CAGL0G04895g, CAGL0G07359g, CAGL0G07909g, CAGL0G08129g, CAGL0G08470g, CAGL0G08558g, CAGL0G09262g, CAGL0G09735g, CAGL0G09889g, CAGL0G09911g, CAGL0G10065g, CAGL0H00242g, CAGL0H00891g,
CAGL0H02805g, CAGL0H03553g, CAGL0H04455g, CAGL0H06281g, CAGL0H07535g, CAGL0H09438g, CAGL0H10516g, CAGL0I02288g, CAGL0I02464g, CAGL0I02750g, CAGL0I03432g, CAGL0I04224g, CAGL0I04422g, CAGL0I05544g, CAGL0I05786g, CAGL0I06402g, CAGL0I07029g, CAGL0I07095g, CAGL0I07161g, CAGL0I08899g, CAGL0I09064g, CAGL0I09812g, CAGL0J00517g, CAGL0J01507g, CAGL0J01980g,
CAGL0J03674g, CAGL0J04422g, CAGL0J04906g, CAGL0J05247g, CAGL0J05346g, CAGL0J05500g, CAGL0J05544g, CAGL0J05632g, CAGL0J05742g, CAGL0J06798g, CAGL0J07172g, CAGL0J07216g, CAGL0J08030g, CAGL0J08206g, CAGL0J08888g, CAGL0J08976g, CAGL0J08998g, CAGL0J09526g, CAGL0J10450g, CAGL0J11638g, CAGL0J11660g, CAGL0K01133g, CAGL0K02783g, CAGL0K03487g, CAGL0K05203g,
CAGL0K05445g, CAGL0K05731g, CAGL0K06061g, CAGL0K06325g, CAGL0K06941g, CAGL0K07095g, CAGL0K07942g, CAGL0K08228g, CAGL0K08954g, CAGL0K09570g, CAGL0K09790g, CAGL0K10076g, CAGL0K11440g, CAGL0K12892g, CAGL0L01199g, CAGL0L02211g, CAGL0L04136g, CAGL0L04290g, CAGL0L04444g, CAGL0L04510g, CAGL0L05390g, CAGL0L05626g, CAGL0L07788g, CAGL0L08338g, CAGL0L09020g,
CAGL0L09823g, CAGL0L10252g, CAGL0L10516g, CAGL0L10780g, CAGL0L12144g, CAGL0L12188g, CAGL0L12298g, CAGL0M05775g, CAGL0M07898g, CAGL0M09559g, CAGL0M10197g, CAGL0M10373g, CAGL0M10571g, CAGL0M11220g, CAGL0M11396g, CAGL0M11473g, CAGL0M12595g, CAP2, CBF1, CBF3D, CBK1, COF1, DMC1, EST2, FEN1,
GEM1, HDA1, HHT1, HHT2, HHT3, HTZ1, INO80, KAR3, MDM12, MDM34, MSH2, PEX1, PEX10, PEX11, PEX12, PEX14, PEX15, PEX19, PEX2, PEX22, PEX23, PEX25, PEX29, PEX3, PEX32,
PEX4, PEX5, PEX5B, PEX6, PEX7, PFY1, PPH21, RAD50, REC8, RED1, RFA1, ROM2, STH1, TBF1, TIF6, TLC1, TOP2, TUB2, VIP1, VPS1, YKU70, YKU80

GO term: organelle organization
A process that is carried out at the cellular level which results in the assembly, arrangement of constituent parts, or disassembly of an organelle within a cell. An organelle is an organized structure of distinctive morphology and function. Includes the nucleus, mitochondria, plastids, vacuoles, vesicles, ribosomes and the cytoskeleton. Excludes the plasma membrane.
Identifier: GO:0006996
Synonyms: organelle organisation; single organism organelle organization
Parent terms: is a cellular component organization
Child terms with annotated genes: nucleus organization (18); mitochondrion organization (11); cytoskeleton organization (54); endoplasmic reticulum organization (6); Golgi organization (1); peroxisome organization (20); vacuole organization (9); vesicle organization (4); lipid droplet organization (3); organelle fusion (9); organelle fission (57); organelle inheritance (3); chromosome organization (67); organelle assembly (26)
